COL1A1 (Homo sapiens): relations recorded in MSigDB transcription factor motif sets

COL1A1 has its expression controlled by ATF1; FOXO4; GTF2A1; GTF2A2; JUN; LEF1; MAF; MAZ; MEF2A; MYOG; PAX4; PCBP1; SP1; SRF; TCF3; TFCP2; VSX1.